craniometadiaphyseal osteosclerosis with hip dysplasia
Homo sapiens, GenCC gene-disease validity submissions

Identifier: MONDO:0957832

Genes (1):
- AXIN1 (axin 1): strong (autosomal recessive, PanelApp Australia) PMID:9335612 PMID:37582359
